# GILTERITINIB

Organism: Homo sapiens
Source: Probes & Drugs

Targets (95):
- MAP3K2 (mitogen-activated protein kinase kinase kinase 2): biochemical pActivity 6.27
- MAPK15 (mitogen-activated protein kinase 15): biochemical pActivity 6.58
- CYC1 (cytochrome c1): biochemical pActivity 6.7
- CSNK2A2 (casein kinase 2 alpha 2): biochemical pActivity 6.02
- STK16 (serine/threonine kinase 16): biochemical pActivity 6.53
- SLK (STE20 like kinase): biochemical pActivity 7.17
- IKBKE (inhibitor of nuclear factor kappa B kinase subunit epsilon): biochemical pActivity 5.83
- MAPK10 (mitogen-activated protein kinase 10): biochemical pActivity 6.29
- BMPR1B (bone morphogenetic protein receptor type 1B): biochemical pActivity 6.24
- DRD3 (dopamine receptor D3): biochemical pActivity 4.57
- RIPK2 (receptor interacting serine/threonine kinase 2): biochemical pActivity 6.32
- ETV6 (ETS variant transcription factor 6): cellular pActivity 8.07
- PAICS (phosphoribosylaminoimidazole carboxylase and phosphoribosylaminoimidazolesuccinocarboxamide synthase): biochemical pActivity 5.26
- MAP2K5 (mitogen-activated protein kinase kinase 5): biochemical pActivity 5.69
- MAP4K4 (mitogen-activated protein kinase kinase kinase kinase 4): biochemical pActivity 6.7
- MAP4K1 (mitogen-activated protein kinase kinase kinase kinase 1): biochemical pActivity 6.97
- PTK2B (protein tyrosine kinase 2 beta): biochemical pActivity 6.29
- REP: biochemical pActivity 5.17
- PLK4 (polo like kinase 4): biochemical pActivity 7.75
- ULK3 (unc-51 like kinase 3): biochemical pActivity 8.22
- ALK (ALK receptor tyrosine kinase): inhibitor; biochemical pActivity 9.3; cellular pActivity 8.87
- ACVR1 (activin A receptor type 1): biochemical pActivity 7.41
- CCNE1 (cyclin E1): biochemical pActivity 5.83
- MAPK9 (mitogen-activated protein kinase 9): biochemical pActivity 6.37
- RIPK3 (receptor interacting serine/threonine kinase 3): biochemical pActivity 5.88
- MYLK (myosin light chain kinase): biochemical pActivity 6.73
- RPS6KA1 (ribosomal protein S6 kinase A1): biochemical pActivity 5.46
- RABL3 (RAB, member of RAS oncogene family like 3): biochemical pActivity 5.32
- ADCK1 (aarF domain containing kinase 1): biochemical pActivity 6.82
- MAPK8 (mitogen-activated protein kinase 8): biochemical pActivity 6.13
- RAN (RAN, member RAS oncogene family): biochemical pActivity 6.12
- ACTR3 (actin related protein 3): biochemical pActivity 5.26
- HCK (HCK proto-oncogene, Src family tyrosine kinase): biochemical pActivity 5.8
- EML4 (EMAP like 4): cellular pActivity 8.53
- IRAK3 (interleukin 1 receptor associated kinase 3): biochemical pActivity 8.15
- AXL (AXL receptor tyrosine kinase): inhibitor; biochemical pActivity 9.1
- EPHA7 (EPH receptor A7): biochemical pActivity 5.53
- SLC25A5 (solute carrier family 25 member 5): biochemical pActivity 6.35
- BMPR1A (bone morphogenetic protein receptor type 1A): biochemical pActivity 6.92
- MAP4K5 (mitogen-activated protein kinase kinase kinase kinase 5): biochemical pActivity 5.51
- MAP2K2 (mitogen-activated protein kinase kinase 2): biochemical pActivity 6.3
- EGFR (epidermal growth factor receptor): biochemical pActivity 5.46
- PDE4A (phosphodiesterase 4A): biochemical pActivity 5.61
- MAP3K11 (mitogen-activated protein kinase kinase kinase 11): biochemical pActivity 6.22
- PHKG2 (phosphorylase kinase catalytic subunit gamma 2): biochemical pActivity 7.32
- MERTK (MER proto-oncogene, tyrosine kinase): inhibitor; biochemical pActivity 8.52
- MAP4K3 (mitogen-activated protein kinase kinase kinase kinase 3): biochemical pActivity 6.22
- YES1 (YES proto-oncogene 1, Src family tyrosine kinase): biochemical pActivity 6.35
- STK10 (serine/threonine kinase 10): biochemical pActivity 6.83
- LATS1 (large tumor suppressor kinase 1): biochemical pActivity 6.66
- CAMK2D (calcium/calmodulin dependent protein kinase II delta): biochemical pActivity 6.68
- TNK2 (tyrosine kinase non receptor 2): biochemical pActivity 5.5
- MAP2K6 (mitogen-activated protein kinase kinase 6): biochemical pActivity 5.72
- IRAK4 (interleukin 1 receptor associated kinase 4): biochemical pActivity 5.75
- FLT3 (fms related receptor tyrosine kinase 3): inhibitor; biochemical pActivity 9.52; cellular pActivity 8.3; drug target
- DHCR24 (24-dehydrocholesterol reductase): biochemical pActivity 6.37
- PDGFRB (platelet derived growth factor receptor beta): biochemical pActivity 6.29
- MAP4K2 (mitogen-activated protein kinase kinase kinase kinase 2): biochemical pActivity 6.61
- NTRK1 (neurotrophic receptor tyrosine kinase 1): inhibitor; biochemical pActivity 8.96
- MAP2K1 (mitogen-activated protein kinase kinase 1): biochemical pActivity 5.56
- RET (ret proto-oncogene): inhibitor; biochemical pActivity 8.77
- AAK1 (AP2 associated kinase 1): biochemical pActivity 7.6
- CAMK2G (calcium/calmodulin dependent protein kinase II gamma): biochemical pActivity 6.77
- BMP2K (BMP2 inducible kinase): biochemical pActivity 7.34
- GAK (cyclin G associated kinase): biochemical pActivity 8.05
- CDK2 (cyclin dependent kinase 2): biochemical pActivity 5.83
- STK26 (serine/threonine kinase 26): biochemical pActivity 5.94
- FER (FER tyrosine kinase): biochemical pActivity 6.73
- SLC25A6 (solute carrier family 25 member 6): biochemical pActivity 6.3
- PRKCA (protein kinase C alpha): biochemical pActivity 6.23
- LTK (leukocyte receptor tyrosine kinase): inhibitor; biochemical pActivity 9.7; cellular pActivity 9.46
- NEK2 (NIMA related kinase 2): biochemical pActivity 6.61
- EPHB6 (EPH receptor B6): biochemical pActivity 6.62
- TAOK2 (TAO kinase 2): biochemical pActivity 5.68
- HRH3 (histamine receptor H3): biochemical pActivity 4.86
- AURKA (aurora kinase A): biochemical pActivity 6.74
- MST1R (macrophage stimulating 1 receptor): biochemical pActivity 6.09
- CHRM2 (cholinergic receptor muscarinic 2): biochemical pActivity 4.79
- TNK1 (tyrosine kinase non receptor 1): biochemical pActivity 7.41
- JAK2 (Janus kinase 2): biochemical pActivity 7.26
- NEK3 (NIMA related kinase 3): biochemical pActivity 5.55
- CIT (citron rho-interacting serine/threonine kinase): biochemical pActivity 5.63
- STK24 (serine/threonine kinase 24): biochemical pActivity 6.64
- CAMK4 (calcium/calmodulin dependent protein kinase IV): biochemical pActivity 6.38
- TUFM (Tu translation elongation factor, mitochondrial): biochemical pActivity 6.33
- TP53RK (TP53 regulating kinase): biochemical pActivity 5.57
- SYK (spleen associated tyrosine kinase): biochemical pActivity 5.39
- CDK4 (cyclin dependent kinase 4): biochemical pActivity 5.71
- BUB1 (BUB1 mitotic checkpoint serine/threonine kinase): biochemical pActivity 6.72
- RPS6KA3 (ribosomal protein S6 kinase A3): biochemical pActivity 5.58
- CAMKK2 (calcium/calmodulin dependent protein kinase kinase 2): biochemical pActivity 5.58
- ACSL5 (acyl-CoA synthetase long chain family member 5): biochemical pActivity 6.68
- NQO2 (N-ribosyldihydronicotinamide:quinone dehydrogenase 2): biochemical pActivity 5.77
- SNRNP200 (small nuclear ribonucleoprotein U5 subunit 200): biochemical pActivity 5.86
- ROS1 (ROS proto-oncogene 1, receptor tyrosine kinase): inhibitor; biochemical pActivity 8.82
